Organism: Xenopus laevis
Source: Alliance of Genome Resources disease annotations
Evidence codes: IEA electronic annotation

Associated genes (4):
- timp3.L (TIMP metallopeptidase inhibitor 3 L homeolog): marker via orthology, IEA based on TIMP3 (Hsa)
- timp3.S (TIMP metallopeptidase inhibitor 3 S homeolog): marker via orthology, IEA based on TIMP3 (Hsa)
- timp2.L (TIMP metallopeptidase inhibitor 2 L homeolog): marker via orthology, IEA based on TIMP2 (Hsa)
- timp2.S (TIMP metallopeptidase inhibitor 2 S homeolog): marker via orthology, IEA based on TIMP2 (Hsa)

Disease: preretinal fibrosis
A membrane on the vitreal surface of the retina resulting from the proliferation of one or more of three retinal elements: (1) fibrous astrocytes; (2) fibrocytes; and (3) retinal pigment epithelial cells. Localized epiretinal membranes may occur at the posterior pole of the eye without clinical signs or may cause marked loss of vision as a result of covering, distorting, or detaching the fovea centralis. Epiretinal membranes may cause vascular leakage and secondary retinal edema. In younger individuals some membranes appear to be developmental in origin and occur in otherwise normal eyes. The majority occur in association with retinal holes, ocular concussions, retinal inflammation, or after ocular surgery. (Newell, Ophthalmology: Principles and Concepts, 7th ed, p291)
Identifier: DOID:2006
Synonyms: cellophane maculopathy; epiretinal membrane; ERM; macular puckering of retina; macular retinal puckering
Parent terms: is a degeneration of macula and posterior pole
